# SIN3A

Organism: Homo sapiens
Source: miEAA, miRTarBase mature

microRNAs (44):
- hsa-miR-6825-5p
- hsa-miR-6731-5p
- hsa-miR-4519
- hsa-miR-92b-3p
- hsa-miR-491-5p
- hsa-miR-92a-3p
- hsa-miR-4728-5p
- hsa-miR-4472
- hsa-miR-4265
- hsa-miR-548c-3p
- hsa-miR-5586-5p
- hsa-miR-6763-5p
- hsa-miR-4322
- hsa-miR-6785-5p
- hsa-miR-455-3p
- hsa-miR-3150a-3p
- hsa-miR-6856-5p
- hsa-miR-6081
- hsa-miR-3175
- hsa-miR-218-5p
- hsa-miR-155-5p
- hsa-miR-208a-5p
- hsa-miR-3151-5p
- hsa-miR-6883-5p
- hsa-miR-591
- hsa-miR-1343-5p
- hsa-miR-6759-5p
- hsa-miR-93-3p
- hsa-miR-210-3p
- hsa-miR-8085
- hsa-miR-4296
- hsa-miR-208b-5p
- hsa-miR-6742-5p
- hsa-miR-4762-5p
- hsa-miR-4267
- hsa-miR-4668-5p
- hsa-miR-5190
- hsa-miR-5010-3p
- hsa-miR-6796-5p
- hsa-miR-2113
- hsa-miR-939-5p
- hsa-miR-1-3p
- hsa-miR-4447
- hsa-miR-149-3p
